Organism: Homo sapiens
Source: ChIP-Atlas target genes
Method: ChIP-seq peaks within 1 kb of the transcription start site, averaged over public experiments; at most 1,000 genes are listed

Genes ranked by mean peak score (1000):
ANPEP, SDE2, MRPL34, MAP1LC3B2, ARSG, BNIP3L, CD28, TYROBP, IL1R1, C3orf86P, KRTAP16-1, PI16, COXFA4, NADK, TLR9, LYL1, MARCHF2, HMHB1, DNAJB2, SERPINI1, PDCD10, PPP1R16B, HEMGN, ADORA2A, USP9X,
CD2AP, MYO18A, ZNF451, DENND4B, C21orf58, SVIP, IQGAP2, MYO1C, NIBAN3, DDIT4, PISD, NPAS4, CAT, ICAM2, PPP1R18, SERF2, UHRF2, IGLL1, SH3BP2, ELL3, PIK3AP1, RGL4, PRXL2B, F2RL3, STAU2,
TACC1, ADA2, WAPL, PLSCR2, HHEX, ARHGAP4, OGG1, RFESD, SLC39A3, GEMIN7, MTRNR2L2, PRR5, SEPTIN9, VPREB1, ALDH3B1, C15orf62, ODAD1, CHCHD2, DAG1, KCNK3, CMIP, MAD2L2, CYBC1, LRRK2, ZSCAN31,
CRKL, ANK1, CD79A, PTCRA, CHPT1, PBXIP1, USP15, S100Z, GHRL, MEF2C, INSC, UNC13D, CCL4L2, CCL4, SPN, SPI1, CARHSP1, GRHL3, THAP1, CLTC, PALM2AKAP2, RFX1, ARHGEF18, EEF1AKMT2, LDLRAD4,
KIAA1586, ITGA4, TCF7, HMBS, IL21R, ERLIN2, RIPOR3, ZNF296, RPS29, ANXA4, SPNS3, MAP2K3, MTRNR2L8, ADGRE2, RGS3, YPEL1, LRR1, AAK1, USP6NL, DYNC2I1, ATP2C1, USP4, UBA6, MPIG6B, RAB4B,
ZNF652, SEMA4B, GIMAP8, RPS6KA1, IGFBP7, FIGNL2, RHBDD1, POLM, MPO, DHX9, CLN6, ABCB8, EHBP1L1, RASGRP3, KAZALD1, CBFA2T3, ISG20, RASSF2, LST1, AFF3, MALT1, ATG4D, RABEP2, RBL1, MGAT1,
LRRC14B, TMEM87B, CLIC4, MOB1B, CD59, ATP8B2, SOD2, CALR, RBM6, SLC3A2, BANK1, TCP11L2, DBNDD1, RIMBP3C, RIMBP3B, ERMAP, CD19, PPOX, TRPM2, FXYD2, DOK3, TMEM64, WTAP, MBNL1, TMEM229B,
PPFIBP2, THRAP3, SIGLECL1, H6PD, MC1R, CYB561, CHRNA5, AMPD3, PPP6R1, MAN2A2, PRPSAP1, MZB1, VILL, CPXM1, BIN2, SYNRG, LPXN, UCHL5, RO60, CNKSR3, LGR6, CCDC88A, KRI1, ODC1, ORAI3,
RINL, RILP, TIPARP, NDUFAF3, DALRD3, ULK4, STARD10, MX2, XKR7, ZBTB12, ST6GAL1, CCRL2, IQSEC3, NOS3, DENND2D, FLT3, TRAPPC9, STX7, SDHAF2, CPSF7, POLDIP3, UGP2, HDAC6, TMEM9, ZNF341,
COX7A2L, SNU13, GUK1, ARHGAP25, FKBP8, PSD4, TRABD, DHTKD1, NUF2, SLC22A16, MDC1, ABCB6, KCNAB2, FKBP1A, HERC1, GPT2, BTNL10P, PLEC, GPR146, CELSR3, ELOVL1, PTPRCAP, TMPPE, GLB1, CA13,
SKIL, UBE2L3, MARCHF7, GSE1, UXS1, FCHSD2, SFXN5, SPECC1, FADD, BATF2, NSFL1C, TMC8, SHANK3, SLFN14, GSG1L2, TMBIM1, RABGAP1L, RNF149, CNR2, CLEC14A, NAPSA, AMPD2, SACK1A, SDCCAG8, CEP170,
GPR150, POLG, YTHDC1, TAL1, ZNF438, MTMR1, SLC26A11, SGSH, POU2AF1, KLHL6, LY6G5C, SIPA1, TMCC2, PCCB, MYL12A, BLVRB, CYBA, SEC14L1, NFKBIZ, LCK, TSEN15, TFR2, LSP1, HSPB7, UROD,
CAPRIN2, HTR5A, QPRT, SLC60A2, GNG2, TRAPPC2, OFD1, RIMBP3, SH3TC1, SNX3, GBE1, TMCC1, PRKACG, KHK, GYPB, TATDN2, CDC42SE2, SPINK4, C1QTNF8, PEX5, MAST4, NPY, NHLRC2, DCLRE1A, SLC14A1,
CASS4, LRRC15, TMBIM4, TNFAIP3, ASXL1, FKBP5, DCLRE1B, AP4B1, GYPE, MSH2, LBR, F11R, ZNF443, GPHRA, MRPL38, ZNF799, REPIN1, CEL, POLR3B, LNPEP, DTNBP1, CFLAR, RALGDS, P2RY11, RELL1,
GPHRB, PSAT1, FAM163B, PCIF1, LPAR5, CAB39, SEMA3D, METTL23, PPCDC, TTI2, MND1, SLC25A37, MYADM, RAB37, CDH17, IBA57, BROX, AIDA, KYAT1, WRN, PLSCR1, MORC3, DCANP1, OSGIN2, E2F1,
DMTN, MYO5C, ACSL1, MKRN3, LATS1, NBEAL2, NTRK1, BTF3L4, GNG14, MX1, CPQ, FCER2, SAMD4A, NFKBID, LIMK1, SPMIP8, CSRNP1, UBIAD1, MS4A3, PTMS, CCL3, CPNE5, LOC283710, WDR74, TNFRSF11B,
RAPH1, COLEC10, SMG6, GYPA, WDFY4, RIPK1, NCF4, RRM2B, ATP2B4, DNAJC1, DHRS4, TESMIN, NFE2L2, MAT2A, ZNF491, FCHO1, THBS3, PITHD1, ANKRD36, FERMT3, ZBTB18, TIGAR, DMTF1, H2AZ2, FNDC11,
TNFRSF1B, NFX1, KMT5A, STX18, CCDC88B, PALB2, HERPUD1, UBXN8, DOCK2, WDR5B, MSH3, AP1M1, NFE2, SPG11, KLHDC7A, AIG1, SPTB, GP6, AQP8, PSMB8, FA2H, HLTF, GFI1, TNK2, RGS19,
DCLRE1C, DCAF10, FBP1, SLC35D1, NUDT9, MST1, DISC1, SGK3, GBA1, FBXO41, EEF2K, RBSN, ANKRD13D, TUBA4B, TUBA4A, CXCR4, MCEMP1, PLK3, LOC388282, STRN3, AP4S1, CBLL1, SLC39A8, LSM5, RPL39L,
ANKRD36B, SLCO2B1, SH2D4B, TM7SF3, LAMP1, OSM, OSBPL8, YTHDF1, SPDYC, EHD1, MAP4K1, CORO2B, JUND, OST4, VPS37C, DBI, C2orf76, CD79B, MED14, ZNF670, HMX3, HECTD1, PBLD, HNRNPH3, HSD17B4,
RAB18, CD55, DENND3, RHOT1, MEMO1, CFAP20, APBB1IP, NEIL2, TARS3, H4C4, PIP4P2, ELMO1, SMIM13, GLS, DEF6, ABRACL, VTA1, TRPV3, NMBR, TREML2, ZNF101, BEND6, RAB33B, SPAG8, JUP,
TOP2B, ARHGAP22, TNFRSF14, POLL, DPCD, PCGF5, IQSEC1, HES3, DPY19L4, RASA1, SFT2D3, MARCHF6, RNF125, DUSP26, DHRS4L2, PHYHD1, GNAI3, KEAP1, ABCF3, SIX5, ATP2A3, ADARB1, ANKRD36C, RPAIN, NUP88,
ASNS, GRAP2, UBE2D3, SMARCC1, RCOR2, DIS3L, NBN, FABP6, LAIR1, SERBP1, SCAMP1, SECISBP2L, HERC5, FADS2, LIMK2, LFNG, ZNF740, CSAD, IL16, SLC45A4, ZFP3, VAMP8, HCST, EIF3K, JMJD6,
PKM, CD72, ARCN1, SLC38A1, SNPH, LRFN4, EIF2B2, ZDHHC17, BPI, ADAM17, HHIP, FBXL17, DCTN5, SH3PXD2A, H1-3, AFTPH, H4C15, H4C14, GCSAML, RNF145, LUZP1, VIM, CTSG, HNRNPA0, ZRANB3,
R3HDM1, E2F5, TRIM37, EPS15, SEC22C, ARNT, WASHC4, STYK1, VAMP1, SNX17, EIF2B4, MTMR6, IL12RB1, SH2B3, RASGRP2, LRRC37A3, CSNK1G2, FLRT1, UBASH3A, ELF2, TKFC, SNAI1, NEDD9, DDB1, NFATC2,
TSC22D4, P4HB, FTH1, ARID5A, ADNP, ALLC, UBXN2B, ACBD4, TAF1B, STOM, TMEM123, KRTAP5-8, LMBR1, SLC25A51, NEIL1, PRDM2, AVL9, CAST, RAB3IL1, NELFA, TSTD1, NUMBL, KLHL23, HELZ2, PPP3CB,
ELAPOR2, NUTF2, OGFRL1, DFFB, CEP104, SLC35E2A, PPP2R2A, P2RX1, CYTH1, KCNN3, SELPLG, PIKFYVE, LRP10, MDM4, KANSL1L, PIGX, CYRIB, CEP19, C11orf24, ZNF333, CXCR5, ERG, WIZ, RUBCN, NSUN6,
ARHGAP30, ARL5B, OR52A1, PSIP1, CCPG1, PIERCE2, WBP1L, CEP83, PMVK, MRPS18C, HELQ, ZC4H2, MAPK14, CENPT, TBX19, CCM2, MAPK1IP1L, SNX16, TOR1AIP1, SLC22A11, MAPRE1, NUDT7, MKNK2, SPATA1, GNG5,
MNS1, EHBP1, NARS1, SLC9B1, HCFC2, GLT8D2, LAT, ACOX3, PRDM7, DIABLO, NDST1, SLC25A26, RNF220, NPAT, ATM, PICALM, MXD3, RAC2, BIRC3, SRSF2, NKD1, MFSD11, ZBED4, RAD52, ITGA2B,
BCAR3, NGLY1, S1PR4, CRIP3, ZFP91, TRERF1, GGCX, S100A5, ABLIM1, TRIM2, SNUPN, ZNF367, FYTTD1, PAFAH1B2, NXN, FUT7, MPG, NBPF1, KXD1, TPM3, BHLHE40, OR6J1, STOML1, RIN1, HEPH,
PDCD2, CSPP1, ATP6V0A2, USP36, BLCAP, IL33R, SEC31A, FNBP1L, AKR1A1, TMCO6, LMO2, MTX1, FADS1, RNF44, CYP51A1, ZBTB45, SH2D3C, TIMM10, ZNF787, ZNF383, CCAR2, TMEM131L, DNAH7, CGGBP1, CMTM6,
GPER1, UPF3A, DDHD1, SRSF10, SLC44A1, SLC39A13, C6orf89, SMAP1, DMXL2, ZNF407, FBXW7, PRKAA1, TREX1, CRLS1, KCNA5, TMEM237, GNG13, YWHAH-AS1, TMEM248, MDM2, HEBP2, FNDC5, TGM6, EIF4G2, IDNK,
C16orf54, ALOX5AP, NCOA4, YJU2, PTK2, MTMR9, SEC11C, PDCD1, GNAI2, GALP, AZIN1, CROCC2, MOB4, ARMC5, POPDC1, GFUS, SS18L2, ACTR6, EBAG9, CNPY3, PDCD11, ATP5MK, PLBD2, RUNX1, SAXO1,
RRAGA, FYN, DAAM1, LAX1, TXNDC12, BATF, UMODL1, PXT1, NLE1, KCTD20, DHRS12, PPM1A, ENKUR, SPATC1L, PTPN4, HNRNPF, EPHA3, TIMM44, OTUD1, MRPS11, MRPL46, NTMT1, GOLGA1, ZZZ3, AP1S2,
KCNIP1, FAM110A, TCFL5, CENPC, POT1, TRAM1, METTL21A, CNOT2, VPS29, RAD9B, SEC62, DYSF, TF, DST, SH2D2A, ADAT2, PRPF38B, GMFG, B4GALT1, SMPD1, SEPTIN1, CPA3, CD38, JMJD1C, VPS13C,
PTPN7, CYB5R3, MYL12B, PHF11, PSMG1, ICAM3, MEPCE, CIAO2B, CES2, CHMP7, PTP4A2, PRKAB1, FGFR1, SGTA, MYO1G, LAMP3, CLDN12, SCAI, SLA, ATG16L2, TBX6, TMEM59, HSP90AB1, SETDB2, CAB39L,
JPT2, ANKRD28, DHRS9, GALK1, STRADA, MRPL33, GGA1, MRPL40, HIRA, SH3GLB1, TMEM210, SSX2IP, TRAF3IP3, TRIB3, FRA10AC1, CCDC15, KRTAP5-9, FOXO3, PLD3, RUFY4, PARP1, TRA2B, NUCB2, LY9, PEX3,
SURF2, SURF1, NHLRC4, VAV1, TPRG1L, RUNX1T1, HTRA2, TRIP4, SIGLEC6, MBOAT7, OIP5, NUSAP1, SIGLEC15, RHCE, RABGGTA, STEAP3, MYBPH, ADCY5, BUD13, TOPBP1, JOSD1, PIK3C2B, JADE1, NUDT15, MSL2,
ARHGAP24, OGDH, KEL, CTR9, SIRT5, SP7, SGO1, PIGV, MMAA, YWHAZ, NAA60, VSIG10, CUL5, PEDS1-UBE2V1, PEDS1, SSH2, TM6SF1, LRRC8C, PPIL2, MOSPD3, SFR1, COPS7A, APOL2, NFE2L1, FLVCR2,
SLC67A1, EZR, P2RX7, TRMT44, PRDM10, ZNF84, RUMY1, KAT8, EXOC5, AP5M1, HK1, MEGF6, JAML, TRIB1, RFFL, PSMD3, CA1, ZNF510, SIRT1, PPIB, CD33, PRKCB, CD164, HJURP, ANKLE2

Factor: TCF3 (transcription factor 3)
